# regulation of dendrite morphogenesis

Organism: Sus scrofa
Source: Gene Ontology annotations
Aspect: biological process
Evidence codes: IBA biological aspect of ancestor; IEA electronic annotation; ISS sequence or structural similarity

Any process that modulates the frequency, rate or extent of dendrite morphogenesis.

Genes annotated directly (3):
- RAP2B (RAP2B, member of RAS oncogene family): involved in, ISS
- NEDD4 (NEDD4 E3 ubiquitin protein ligase): involved in, IBA; IEA
- SARM1 (sterile alpha and TIR motif containing 1): involved in, ISS

Genes annotated directly: involved in, IEA (4):
ADGRB3, RAP2A, TNIK, SEMA4D

Genes annotated directly: involved in, IBA (6):
EFHC2 HECW1 HECW2 LZTS1 NEDD4L KCTD12

Further genes annotated to more specific terms (15):
SS18L1, DPYSL5, ANKRD27, CUL7, CAPRIN2, FBXW8, RAB21, CUX2, CAPRIN1, PAFAH1B1, GORASP1, OBSL1, CDKL3, GPRASP3, RAPGEF2

Identifier: GO:0048814
Parent terms: is a regulation of anatomical structure morphogenesis; is a regulation of dendrite development
Regulates: regulates dendrite morphogenesis
Child terms with annotated genes: negative regulation of dendrite morphogenesis (3); positive regulation of dendrite morphogenesis (12)
